RNA polymerase I general transcription initiation factor activity
Gallus gallus, Gene Ontology annotations

A general transcription initiation factor activity that contributes to transcription start site selection and transcription initiation of genes transcribed by RNA polymerase I. Factors required for RNA polymerase I transcription initiation include upstream activation factor (UAF), core factor (CF), TATA binding protein (TBP) and RRN3. In all species characterized, RNA polymerase I transcribes a large polycistronic transcript that is processed into several mature rRNAs (3 or 4 depending on the species), including the large subunit rRNA (28S in humans), the small subunit rRNA (18S in humans), as well as one or two additional smaller rRNAs (the 5.8S rRNA in humans). In most species, this large rRNA transcript is the sole product of RNA polymerase I. However there are rare exceptions, such as Trypanosoma brucei, where RNA polymerase I also transcribes certain mRNAs.

Identifier: GO:0001181
Synonyms: general RNA polymerase I transcription factor activity; RNA polymerase I transcription general initiation factor activity
Parent terms: is a general transcription initiation factor activity
Aspect: molecular function
Evidence codes: IBA biological aspect of ancestor; IEA electronic annotation

Genes annotated directly (3):
- TAF1C (TATA-box binding protein associated factor, RNA polymerase I subunit C): enables, IEA
- RRN3 (RRN3 homolog, RNA polymerase I transcription factor): contributes to, IBA | enables, IEA
- UBTF (upstream binding transcription factor, RNA polymerase I): enables, IBA; IEA
